spinal cord dorsal horn
Mus musculus, Alliance of Genome Resources curated wild-type expression

Identifier: EMAPA:35790
Parent terms: part of spinal cord gray matter
Child terms with annotated genes: spinal cord lamina (15); spinal cord basal nucleus (1); spinal cord dorsal nucleus (1)
Aspect: anatomical structure

Genes expressed here (129):
- Ackr4 (atypical chemokine receptor 4): (TS28, knock-in reporter)
- Adamts5 (ADAM metallopeptidase with thrombospondin type 1 motif 5): (TS28, knock-in reporter)
- Adcy1 (adenylate cyclase 1): (TS21, RNA in situ) PMID:20692345; (TS27, RNA in situ) PMID:20692345; 4 more
- Adgrb2 (adhesion G protein-coupled receptor B2): (TS28, knock-in reporter)
- Adgrl2 (adhesion G protein-coupled receptor L2): (TS28, RNA in situ) PMID:42105753; (TS22, knock-in reporter) PMID:42105753; 2 more
- Adipor2 (adiponectin receptor 2): (TS28, knock-in reporter)
- Adora1 (adenosine A1 receptor): (TS28, immunohistochemistry) PMID:34730998
- Arl4a (ADP-ribosylation factor-like 4A): (TS22, RNA in situ) PMID:10980193
- Arx (aristaless related homeobox): (TS21, immunohistochemistry) PMID:14992814
- Atp8a1 (ATPase phospholipid transporting 8A1): (TS28, knock-in reporter)
- Bnc2 (basonuclin zinc finger protein 2): (TS27, immunohistochemistry) PMID:26923665
- Bsg (basigin): (TS28, RNA in situ) PMID:9572580
- Cacna1c (calcium channel, voltage-dependent, L type, alpha 1C subunit): (TS28, knock-in reporter)
- Cadm1 (cell adhesion molecule 1): (TS24, RNA in situ) PMID:11711859
- Cadps2 (Ca2+-dependent activator protein for secretion 2): (TS28, immunohistochemistry) PMID:16506193
- Calca (calcitonin/calcitonin-related polypeptide, alpha): (TS27, immunohistochemistry) PMID:26403381; (TS28, immunohistochemistry) PMID:26403381; 3 more
- Celsr2 (cadherin, EGF LAG seven-pass G-type receptor 2): (TS28, RNA in situ) PMID:34983065; (TS28, knock-in reporter)
- Ctsc (cathepsin C): (TS28, knock-in reporter)
- Drgx (dorsal root ganglia homeobox): (TS26, RNA in situ) PMID:19598127; (TS28, immunohistochemistry) PMID:20503365; 1 more
- Ebf1 (early B cell factor 1): (TS22, RNA in situ) PMID:9389446; (TS27, immunohistochemistry) PMID:8756438
- Efemp2 (epidermal growth factor-containing fibulin-like extracellular matrix protein 2): (TS28, knock-in reporter)
- Epha4 (Eph receptor A4): (TS28, immunohistochemistry) PMID:11438928; (TS27, RNA in situ) PMID:9789074; 1 more
- F2r (coagulation factor II thrombin receptor): (TS28, immunohistochemistry) PMID:10952021
- Fos (Fos proto-oncogene, AP-1 transcription factor subunit): (TS28, immunohistochemistry) PMID:36028316
- Foxb1 (forkhead box B1): (TS26, knock-in reporter) PMID:9136764
- Frrs1l (ferric-chelate reductase 1 like): (TS28, knock-in reporter) PMID:27236917
- Fzd1 (frizzled class receptor 1): (TS28, knock-in reporter)
- Fzd10 (frizzled class receptor 10): (TS28, knock-in reporter)
- Fzd8 (frizzled class receptor 8): (TS28, knock-in reporter)
- Gabrp (gamma-aminobutyric acid type A receptor subunit pi): (TS28, knock-in reporter)
- Gad1 (glutamate decarboxylase 1): (TS25, immunohistochemistry) PMID:23044470; (TS28, immunohistochemistry) PMID:23044470; 2 more
- Gad2 (glutamic acid decarboxylase 2): (TS21, immunohistochemistry) PMID:23044470; (TS23, immunohistochemistry) PMID:23044470; 2 more
- Gbx1 (gastrulation brain homeobox 1): (TS22, RNA in situ) PMID:33996801
- Glra3 (glycine receptor, alpha 3 subunit): (TS28, knock-in reporter)
- Gpr155 (G protein-coupled receptor 155): (TS28, RNA in situ) PMID:20537985
- Gpr26 (G protein-coupled receptor 26): (TS28, RNA in situ) PMID:17363172; (TS22, RNA in situ) PMID:33996801
- Gpr3 (G-protein coupled receptor 3): (TS28, knock-in reporter)
- Grik1 (glutamate receptor, ionotropic, kainate 1): (TS27, RNA in situ) PMID:23076118; (TS28, RNA in situ) PMID:23076118
- Grik2 (glutamate receptor, ionotropic, kainate 2 (beta 2)): (TS24, RNA in situ) PMID:23076118
- Grik3 (glutamate receptor, ionotropic, kainate 3): (TS27, RNA in situ) PMID:23076118; (TS24, RNA in situ) PMID:23076118; 1 more
- Grik5 (glutamate receptor, ionotropic, kainate 5 (gamma 2)): (TS28, RNA in situ) PMID:23076118; (TS27, RNA in situ) PMID:23076118
- Grk5 (G protein-coupled receptor kinase 5): (TS28, knock-in reporter)
- Grm1 (glutamate receptor, metabotropic 1): (TS28, knock-in reporter)
- Grm3 (glutamate receptor, metabotropic 3): (TS28, knock-in reporter)
- Grm7 (glutamate receptor, metabotropic 7): (TS28, knock-in reporter)
- Grp (gastrin releasing peptide): (TS28, RNA in situ) PMID:24027274
- Grpr (gastrin releasing peptide receptor): (TS24, RNA in situ) PMID:24027274; (TS28, RNA in situ) PMID:24027274
- Gsk3b (glycogen synthase kinase 3 beta): (TS28, knock-in reporter)
- Hoxb9 (homeobox B9): (TS27, RNA in situ) PMID:2567250
- Hoxc8 (homeobox C8): (TS28, immunohistochemistry) PMID:1971213
- Hspb3 (heat shock protein family B (small) member 3): (TS28, immunohistochemistry) PMID:27567740
- Il17b (interleukin 17B): (TS28, RNA in situ) PMID:11738356
- Kcnip1 (Kv channel-interacting protein 1): (TS28, RNA in situ) PMID:16112838
- Kcnip3 (Kv channel interacting protein 3, calsenilin): (TS28, RNA in situ) PMID:16112838
- Kcnip4 (Kv channel interacting protein 4): (TS28, RNA in situ) PMID:16112838
- Kdr (kinase insert domain protein receptor): (TS21, immunohistochemistry) PMID:31492751
- Kirrel1 (kirre like nephrin family adhesion molecule 1): (TS26, RNA in situ) PMID:39049046; (TS24, RNA in situ) PMID:39049046; 2 more
- Kit (Kit proto-oncogene receptor tyrosine kinase): (TS28, RNA in situ) PMID:7541320; (TS26, immunohistochemistry) PMID:7541320; 3 more
- L1cam (L1 cell adhesion molecule): (TS23, immunohistochemistry) PMID:18550718
- Lbx1 (ladybird homeobox 1): (TS24, immunohistochemistry) PMID:20646169; (TS26, knock-in reporter) PMID:12062039; 4 more
- Lhx1 (LIM homeobox protein 1): (TS22, RNA in situ) PMID:33996801
- Lhx5 (LIM homeobox protein 5): (TS22, RNA in situ) PMID:33996801
- Lhx9 (LIM homeobox protein 9): (TS21, RNA in situ) PMID:35247020; (TS20, RNA in situ) PMID:35247020; 1 more
- Lmbr1l (limb region 1 like): (TS28, knock-in reporter)
- Lmo4 (LIM domain only 4): (TS25, RNA in situ) PMID:10512198
- Lmx1b (LIM homeobox transcription factor 1 beta): (TS28, immunohistochemistry) PMID:20503365; (TS22, immunohistochemistry) PMID:20646169; 4 more
- Lrrk2 (leucine-rich repeat kinase 2): (TS27, RNA in situ) PMID:20403420; (TS24, RNA in situ) PMID:20403420; 2 more
- Lsamp (limbic system-associated membrane protein): (TS28, RNA in situ) PMID:9221918; (TS28, RNA in situ) PMID:24633737; 1 more
- Map2 (microtubule-associated protein 2): (TS26, immunohistochemistry) PMID:38928066
- Mapkapk2 (MAP kinase-activated protein kinase 2): (TS28, knock-in reporter)
- Mef2d (myocyte enhancer factor 2D): (TS28, RNA in situ) PMID:8614558
- Megf9 (multiple EGF-like-domains 9): (TS26, immunohistochemistry) PMID:16981854
- Mmp16 (matrix metallopeptidase 16): (TS28, knock-in reporter)
- Mmp17 (matrix metallopeptidase 17): (TS28, knock-in reporter)
- Mtmr2 (myotubularin related protein 2): (TS28, knock-in reporter)
- Nalcn (sodium leak channel, non-selective): (TS28, RNA in situ) PMID:17448995
- Nefm (neurofilament, medium polypeptide): (TS22, immunohistochemistry) PMID:16510500
- Nes (nestin): (TS23, immunohistochemistry) PMID:24412234; (TS21, immunohistochemistry) PMID:24412234
- Ngfr (nerve growth factor receptor (TNFR superfamily, member 16)): (TS26, immunohistochemistry) PMID:10615047
- Npff (neuropeptide FF-amide peptide precursor): (TS28, knock-in reporter) PMID:37041197
- Nrp1 (neuropilin 1): (TS21, RNA in situ) PMID:15869472
- Nrxn1 (neurexin I): (TS23, RNA in situ) PMID:7722633
- Ntrk1 (neurotrophic tyrosine kinase, receptor, type 1): (TS21, immunohistochemistry) PMID:18550718; (TS20, immunohistochemistry) PMID:18550718; 4 more
- Ntrk3 (neurotrophic tyrosine kinase, receptor, type 3): (TS22, immunohistochemistry) PMID:39049046
- Pax2 (paired box 2): (TS24, immunohistochemistry) PMID:39049046; (TS22, immunohistochemistry) PMID:39049046; 1 more
- Pde2a (phosphodiesterase 2A, cGMP-stimulated): (TS28, immunohistochemistry) PMID:19506089
- Plec (plectin): (TS26, immunohistochemistry) PMID:38928066
- Plxna2 (plexin A2): (TS21, RNA in situ) PMID:15869472
- Pou4f1 (POU domain, class 4, transcription factor 1): (TS27, immunohistochemistry) PMID:8645597; (TS22, immunohistochemistry) PMID:12062039
- Ppm1f (protein phosphatase 1F (PP2C domain containing)): (TS28, knock-in reporter)
- Ppm1g (protein phosphatase 1G (formerly 2C), magnesium-dependent, gamma isoform): (TS28, knock-in reporter)
- Prss12 (serine protease 12 neurotrypsin (motopsin)): (TS28, knock-in reporter)
- Ptch2 (patched 2): (TS28, knock-in reporter)
- Ptprg (protein tyrosine phosphatase receptor type G): (TS28, knock-in reporter) PMID:16782895; (TS27, knock-in reporter) PMID:16782895
- Rbfox3 (RNA binding protein, fox-1 homolog (C. elegans) 3): (TS28, immunohistochemistry) PMID:1483388
- Reln (reelin): (TS28, RNA in situ) PMID:9337136
- Rimkla (ribosomal modification protein rimK-like family member A): (TS28, RNA in situ) PMID:21454531
- Robo2 (roundabout guidance receptor 2): (TS22, RNA in situ) PMID:33996801
- Rora (RAR-related orphan receptor alpha): (TS28, RNA in situ) PMID:14966198
- Rorb (RAR-related orphan receptor beta): (TS28, RNA in situ) PMID:14966198
- Rtn4r (reticulon 4 receptor): (TS28, RNA in situ) PMID:14664809
- Rtn4rl1 (reticulon 4 receptor-like 1): (TS28, RNA in situ) PMID:14664809
- Sall3 (spalt like transcription factor 3): (TS28, RNA in situ) PMID:8798152; (TS22, RNA in situ) PMID:33996801
- Scg5 (secretogranin V): (TS28, RNA in situ) PMID:7824189
- Sema3c (sema domain, immunoglobulin domain (Ig), short basic domain, secreted, (semaphorin) 3C): (TS23, RNA in situ) PMID:8812066
- Sema5a (sema domain, seven thrombospondin repeats (type 1 and type 1-like), transmembrane domain (TM) and short cytoplasmic domain, (semaphorin) 5A): (TS23, RNA in situ) PMID:8812066
- Sema6c (sema domain, transmembrane domain (TM), and cytoplasmic domain, (semaphorin) 6C): (TS28, knock-in reporter)
- Slc17a7 (solute carrier family 17 (sodium-dependent inorganic phosphate cotransporter), member 7): (TS28, immunohistochemistry) PMID:17954614; (TS28, immunohistochemistry) PMID:24027274
- Slc1a3 (solute carrier family 1 (glial high affinity glutamate transporter), member 3): (TS23, immunohistochemistry) PMID:9364068; (TS21, immunohistochemistry) PMID:9364068; 2 more
- Slc32a1 (solute carrier family 32 (GABA vesicular transporter), member 1): (TS26, immunohistochemistry) PMID:24412234; (TS25, immunohistochemistry) PMID:23044470; 1 more
- Slc6a1 (solute carrier family 6 (neurotransmitter transporter, GABA), member 1): (TS23, immunohistochemistry) PMID:24412234; (TS28, immunohistochemistry) PMID:24412234; 3 more
- Slc6a11 (solute carrier family 6 (neurotransmitter transporter, GABA), member 11): (TS21, immunohistochemistry) PMID:24412234; (TS27, immunohistochemistry) PMID:24412234; 5 more
- Slc7a8 (solute carrier family 7 (cationic amino acid transporter, y+ system), member 8): (TS28, knock-in reporter)
- Spire1 (spire type actin nucleation factor 1): (TS22, RNA in situ) PMID:20723621
- Spire2 (spire type actin nucleation factor 2): (TS22, RNA in situ) PMID:20723621
- Srgap1 (SLIT-ROBO Rho GTPase activating protein 1): (TS20, RNA in situ) PMID:19137586; (TS21, RNA in situ) PMID:19137586
- Synm (synemin, intermediate filament protein): (TS27, immunohistochemistry) PMID:16817202
- Tacr1 (tachykinin receptor 1): (TS28, knock-in reporter) PMID:34730998; (TS28, immunohistochemistry) PMID:34730998
- Tardbp (TAR DNA binding protein): (TS28, knock-in reporter) PMID:20040602
- Tenm3 (teneurin transmembrane protein 3): (TS28, RNA in situ) PMID:42105753; (TS22, RNA in situ) PMID:42105753
- Tgfbr1 (transforming growth factor, beta receptor I): (TS28, knock-in reporter)
- Tlx3 (T cell leukemia, homeobox 3): (TS22, immunohistochemistry) PMID:20646169; (TS20, immunohistochemistry) PMID:24027274; 4 more
- Tnmd (tenomodulin): (TS28, RNA in situ) PMID:11357195
- Tpp1 (tripeptidyl peptidase I): (TS28, knock-in reporter)
- Uchl1 (ubiquitin carboxy-terminal hydrolase L1): (TS28, knock-in reporter)
- Vegfb (vascular endothelial growth factor B): (TS28, RNA in situ) PMID:8602835
- Wwox (WW domain-containing oxidoreductase): (TS28, immunohistochemistry) PMID:15026124; (TS27, immunohistochemistry) PMID:15026124
- Zeb2 (zinc finger E-box binding homeobox 2): (TS28, RNA in situ) PMID:15006694
- Zic2 (zinc finger protein of the cerebellum 2): (TS22, RNA in situ) PMID:33996801

Further genes annotated to more specific terms (7):
- Clu (clusterin)
- Flt3 (FMS-like tyrosine kinase 3)
- Ntm (neurotrimin)
- Pirt (phosphoinositide-interacting regulator of transient receptor potential channels)
- Prkcg (protein kinase C, gamma)
- Sst (somatostatin)
- Tac1 (tachykinin 1)
